GO term: hyaloid vascular plexus regression
Species: Sus scrofa
Database: Gene Ontology annotations
Description: The developmental process in which the hyaloid vascular plexus is destroyed as a part of its normal progression.
Identifier: GO:1990384
Parent terms: is a anatomical structure regression; part of camera-type eye development
Aspect: biological process
Evidence codes: IEA electronic annotation

Genes annotated directly (2):
- SLC6A3 (solute carrier family 6 member 3): involved in, IEA
- TH (tyrosine hydroxylase): involved in, IEA
